purine ribonucleotide biosynthetic process
Xenopus tropicalis, Gene Ontology annotations

The chemical reactions and pathways resulting in the formation of a purine ribonucleotide, a compound consisting of ribonucleoside (a purine base linked to a ribose sugar) esterified with a phosphate group at either the 3' or 5'-hydroxyl group of the sugar.

Identifier: GO:0009152
Synonyms: purine ribonucleotide anabolism; purine ribonucleotide biosynthesis; purine ribonucleotide formation; purine ribonucleotide synthesis
Parent terms: is a purine nucleotide biosynthetic process; is a purine ribonucleotide metabolic process; is a ribonucleotide biosynthetic process
Child terms with annotated genes: AMP biosynthetic process (8); cAMP biosynthetic process (8); ADP biosynthetic process (4); GMP biosynthetic process (4); cGMP biosynthetic process (17); GTP biosynthetic process (9); IMP biosynthetic process (13); ATP biosynthetic process (19); 3'-phosphoadenosine 5'-phosphosulfate biosynthetic process (2); purine ribonucleotide salvage (8)
Aspect: biological process
Evidence codes: IEA electronic annotation

Genes annotated directly (1):
- adsl (adenylosuccinate lyase): acts upstream of or within, IEA

Further genes annotated to more specific terms (78):
adcy1, adcy4, adcy5, adcy6, adcy7, adcy8, adcy9, adk, adss1, adss2, ak1, ak2, ak3, ak4, ampd1, ampd2, ampd3, aprt, aprtl, atic, atp5f1a, atp5f1b, atp5f1c, atp5f1d, atp5f1e,
atp5mc2, atp5mc3, atp5me, atp5mf, atp5mg, atp5pb, atp5pd, atp5pf, atp5po, ATP6, dnajc27, gart, gmps, gucy1a1, gucy1a2, gucy1b1, gucy1b2, gucy2c, gucy2d, gucy2dl, gucy2f, gucy2g, hprt1, impdh1, impdh2,
LOC100145149, LOC100485140, LOC100489435, LOC100496629, LOC101732477, LOC101732945, LOC116408752, mt-atp6, mt-atp8, mtnap1, nme2, nme3, nme4, nme5, nme6, nme7, nme9, nppb, nppc, npr1, npr2, nudt2, paics, paics.2, papss1,
papss2, pfas, ppat
